Gene list: Polymyxin B
Species: Homo sapiens
Database: Harmonizome dataset CTD Gene-Chemical Interactions
Link: http://ctdbase.org/detail.go?type=chem&acc=D011112
Set type: chemical
Association: gene-chemical associations by manual literature curation
Measurement: association by literature curation

Genes (15):
- CD80 (CD80 molecule)
- CD86 (CD86 molecule)
- CXCL8 (C-X-C motif chemokine ligand 8)
- HMGB1 (high mobility group box 1)
- ICAM1 (intercellular adhesion molecule 1)
- IL10 (interleukin 10)
- IL12B (interleukin 12B)
- IL1B (interleukin 1 beta)
- IL6 (interleukin 6)
- MAPK1 (mitogen-activated protein kinase 1)
- MAPK3 (mitogen-activated protein kinase 3)
- MMP1 (matrix metallopeptidase 1)
- NOS2 (nitric oxide synthase 2)
- PTGS2 (prostaglandin-endoperoxide synthase 2)
- TNF (tumor necrosis factor)
